positive regulation of ubiquitin-dependent endocytosis
Bos taurus, Gene Ontology annotations

Any process that activates or increases the frequency, rate or extent of ubiquitin-dependent endocytosis.

Identifier: GO:2000397
Synonyms: positive regulation of ubiquitin-mediated endocytosis
Parent terms: is a positive regulation of endocytosis; is a positive regulation of protein transport; is a regulation of ubiquitin-dependent endocytosis
Regulates: positively regulates ubiquitin-dependent endocytosis
Aspect: biological process
Evidence codes: IEA electronic annotation

Genes annotated directly (1):
- LOC786363 (tumor susceptibility gene 101 protein): involved in, IEA
